microRNA set: regulation of sister chromatid cohesion (GO:0007063)
Species: Mus musculus
Database: miEAA, GO Annotations indirect mature

microRNAs (10):
- mmu-miR-139-5p
- mmu-miR-297b-3p
- mmu-miR-466a-3p
- mmu-miR-466d-3p
- mmu-miR-466e-3p
- mmu-miR-466l-3p
- mmu-miR-466m-3p
- mmu-miR-466o-3p
- mmu-miR-467g
- mmu-miR-5135
